proteasome regulatory particle assembly
Canis lupus familiaris, Gene Ontology annotations

The aggregation, arrangement and bonding together of a mature, active proteasome regulatory particle complex.

Identifier: GO:0070682
Synonyms: proteasome regulatory complex assembly
Parent terms: is a proteasome assembly
Aspect: biological process
Evidence codes: IBA biological aspect of ancestor; IEA electronic annotation

Genes annotated directly (2):
- PSMD10 (proteasome 26S subunit, non-ATPase 10): involved in, IEA
- PSMD9 (proteasome 26S subunit, non-ATPase 9): involved in, IEA; IBA
